Gene set: nucleoside monophosphate kinase activity
Species: Homo sapiens
Database: Harmonizome dataset GO Molecular Function Annotations 2025
Link: http://amigo.geneontology.org/amigo/term/GO:0050145
Set type: molecular function
Association: gene-molecular function associations from curated gene annotations
Measurement: association by literature curation

Genes (19):
GUK1, AK9, CARD11, LRGUK, AK3, AK8, AK7, TJP2, CASK, CMPK1, AK4, DLG1, CMPK2, AK2, MPP2, AK6, MAGI3, AK1, KIF20B
